Organism: Homo sapiens
Source: Alliance of Genome Resources disease annotations
Evidence codes: IAGP association of genotype and phenotype; IEA electronic annotation

Associated genes (1):
- PRPF8 (pre-mRNA processing factor 8): implicated, IAGP | implicated via orthology, IEA based on Prp8 (Dme), Prpf8 (Mmu), prp-8 (Cel)

Disease: retinitis pigmentosa 13
A retinitis pigmentosa that has material basis in mutations in the PRPF8 gene on chromosome 17p13.3.
Identifier: DOID:0110403
Synonyms: PRPF8-RELATED CONDITION; PRPF8-RELATED DISORDER; RP13
Parent terms: is a autosomal dominant disease; is a retinitis pigmentosa
